Organism: Mus musculus
Source: Gene Ontology annotations
Aspect: biological process
Evidence codes: IMP mutant phenotype

Genes annotated directly (1):
- Slc7a11 (solute carrier family 7 (cationic amino acid transporter, y+ system), member 11): acts upstream of or within, IMP PMID:16037214; IMP PMID:21490221; IMP PMID:24548853; IMP PMID:25429150

Further genes annotated to more specific terms (2):
- Eif2ak3 (eukaryotic translation initiation factor 2 alpha kinase 3)
- Nfe2l2 (nuclear factor, erythroid derived 2, like 2)

GO term: regulation of glutathione biosynthetic process
Any process that modulates the frequency, rate or extent of glutathione biosynthetic process.
Identifier: GO:1903786
Synonyms: regulation of glutathione anabolism; regulation of glutathione biosynthesis; regulation of glutathione formation; regulation of glutathione synthesis
Parent terms: is a regulation of biosynthetic process; is a regulation of sulfur metabolic process
Regulates: regulates glutathione biosynthetic process
Child terms with annotated genes: positive regulation of glutathione biosynthetic process (2)
